# Bronchiolitis obliterans organizing pneumonia

Organism: Homo sapiens
Source: Enrichr library Rare Diseases AutoRIF Gene Lists
Set type: genes associated with a disease
Resource: https://amp.pharm.mssm.edu/geneshot/

Genes (148):
ABO, ACE, ACR, ACTA2, ADA, ADM, ADO, ADORA1, ADORA2A, ADORA2B, ADORA3, AGA, AIDA, AIP, AIRE, ALK, ATM, BAX, BCR, BGN, BLM, BOK, C3, CADM1, CAPS,
CASP3, CASP8, CAST, CCL18, CCL2, CCL3, CCL4, CCL8, CD14, CD163, CD19, CD274, CD28, CD34, CD4, CD44, CD68, CD79A, CD79B, CD80, CD86, CFTR, CHI3L1, CHUK, CKAP4,
CRP, CTLA4, CXCL2, DCN, DEFB1, DEFB4A, DLD, DLST, EGF, EGFR, EML4, EPCAM, EVL, FAS, FASLG, FEV, FGF2, FLT1, FOXP3, GAL, GALE, GAN, GIP, HAL, HBD,
HGF, HNRNPA2B1, HP, HRC, ICAM1, IL10, IL18, IL6, ILK, INA, ING4, ITCH, KIT, KL, KLHL27, KY, LAMC2, LCK, LGALS9, LRBA, MAK, MAL, MARCO, MIF, MIP,
MKI67, MMP2, MPO, MSC, MTOR, MUC1, MVD, NMS, NOD2, NODAL, NOS2, NTM, PAH, PAPPA, PDCD1, PGD, PML, POLE, PTGS2, PTS, REN, S100A9, SACS, SARS1, SCT,
SERPINA5, SERPINH1, SHH, SMS, SRI, TANK, TAT, TF, TGFB1, TLE5, TLR2, TLR4, TNF, TOMM40, TOMM5, TP63, TREM1, TUB, UBC, UNC119, VCAN, VEGFA, VIM
